Organism: Mus musculus
Source: CellMarker 2.0
Tissue: Pancreatic islet
Condition: normal

Marker genes (19):
- Cd79q: experiment (PMID 33582383)
- G6pc2 (glucose-6-phosphatase, catalytic, 2): experiment (PMID 32763423)
- Gad1 (glutamate decarboxylase 1): experiment (PMID 32763423)
- Gck (glucokinase): experiment (PMID 34871777)
- Glp1r (glucagon-like peptide 1 receptor): experiment (PMID 32763423)
- Gpx3 (glutathione peroxidase 3): experiment (PMID 33582383)
- Ins1 (insulin I): experiment (PMID 32763423)
- Ins2 (insulin II): experiment (PMID 32763423)
- Mafa (MAF bZIP transcription factor A): experiment (PMID 31221802)
- Mafb (MAF bZIP transcription factor B): experiment (PMID 33582383)
- Nkx6-1 (NK6 homeobox 1): reported as Nkx6.1; experiment (PMID 32763423, 34385420)
- Pard6a (par-6 family cell polarity regulator alpha): reported as Par6; experiment (PMID 17202186)
- Pdx1 (pancreatic and duodenal homeobox 1): experiment (PMID 34385420)
- Prlr (prolactin receptor): experiment (PMID 32763423)
- Slc2a2 (solute carrier family 2 (facilitated glucose transporter), member 2): experiment (PMID 34871777)
- Syt4 (synaptotagmin IV): experiment (PMID 32763423)
- Tfrc (transferrin receptor): reported as CD71; experiment (PMID 32763423)
- Ucn3 (urocortin 3): experiment (PMID 32763423)
- Zglp1 (zinc finger, GATA-like protein 1): reported as Glp1; experiment (PMID 34871777)

Cell type: Beta cell(β cell), Pancreatic islet
Cell Ontology: CL:0000169
Papers: Nkx2.2-repressor activity is sufficient to specify alpha-cells and a small number of beta-cells in the pancreatic islet. Development (Cambridge, England) 2007 (PMID 17202186) | Long Noncoding RNA Meg3 Regulates Mafa Expression in Mouse Beta Cells by Inactivating Rad21, Smc3 or Sin3alpha. Cellular physiology and biochemistry : international journal of experimental 2018 (PMID 29529600) | Navigating the Depths and Avoiding the Shallows of Pancreatic Islet Cell Transcriptomes. Diabetes 2019 (PMID 31221802) | Characterizing pancreatic b-cell heterogeneity in the streptozotocin model by single-cell transcriptomic analysis. Molecular metabolism 2020 (PMID 32247924) | Purification of pancreatic endocrine subsets reveals increased iron metabolism in beta cells. Molecular metabolism 2020 (PMID 32763423) | CD81 marks immature and dedifferentiated pancreatic β-cells. Molecular metabolism 2021 (PMID 33582383) | Single cell transcriptomics reveal trans-differentiation of pancreatic beta cells following inactivation of the TFIID subunit Taf4. Cell death & disease 2021 (PMID 34385420) | Increased glycolysis affects 尾-cell function and identity in aging and diabetes. Molecular metabolism 2021 (PMID 34871777)
